Organism: Homo sapiens
Source: Enrichr library Orphanet Augmented 2021
Set type: genes associated with a disease
Resource: http://www.orphadata.org/

Genes (105):
- ABCA7 (ATP binding cassette subfamily A member 7)
- ABHD17A (abhydrolase domain containing 17A, depalmitoylase)
- ABTB1 (ankyrin repeat and BTB domain containing 1)
- ARAP1 (ArfGAP with RhoGAP domain, ankyrin repeat and PH domain 1)
- ARHGAP4 (Rho GTPase activating protein 4)
- ARHGAP45 (Rho GTPase activating protein 45)
- ARHGEF1 (Rho guanine nucleotide exchange factor 1)
- ARID5A (AT-rich interaction domain 5A)
- ARRDC2 (arrestin domain containing 2)
- ATG2A (autophagy related 2A)
- BIN1 (bridging integrator 1)
- CARNS1 (carnosine synthase 1)
- CCDC88B (coiled-coil and HOOK domain protein 88B)
- CCDC9 (coiled-coil domain containing 9)
- CCM2 (CCM2 scaffold protein)
- CDH23 (cadherin related 23)
- CLASRP (CLK4 associating serine/arginine rich protein)
- CORO7 (coronin 7)
- CYTH1 (cytohesin 1)
- DENND4B (DENN domain containing 4B)
- DGKZ (diacylglycerol kinase zeta)
- DNM2 (dynamin 2)
- DYRK1B (dual specificity tyrosine phosphorylation regulated kinase 1B)
- EHBP1L1 (EH domain binding protein 1 like 1)
- ENGASE (endo-beta-N-acetylglucosaminidase)
- FAM193B (family with sequence similarity 193 member B)
- FAM53B (family with sequence similarity 53 member B)
- FAM78A (family with sequence similarity 78 member A)
- FMNL1 (formin like 1)
- GAK (cyclin G associated kinase)
- GGA1 (golgi associated, gamma adaptin ear containing, ARF binding protein 1)
- GRAMD1A (GRAM domain containing 1A)
- GRK2 (G protein-coupled receptor kinase 2)
- HEXD (hexosaminidase D)
- IQSEC1 (IQ motif and Sec7 domain ArfGEF 1)
- KAT8 (lysine acetyltransferase 8)
- KLHL40 (kelch like family member 40)
- LRCH4 (leucine rich repeats and calponin homology domain containing 4)
- MAN2C1 (mannosidase alpha class 2C member 1)
- MAU2 (MAU2 sister chromatid cohesion factor)
- MED15 (mediator complex subunit 15)
- MED25 (mediator complex subunit 25)
- MIB2 (MIB E3 ubiquitin protein ligase 2)
- MICAL1 (microtubule associated monooxygenase, calponin and LIM domain containing 1)
- MKNK2 (MAPK interacting serine/threonine kinase 2)
- MMP25 (matrix metallopeptidase 25)
- MOB2 (MOB kinase activator 2)
- MRTFA (myocardin related transcription factor A)
- MTMR14 (myotubularin related protein 14)
- MYBPC2 (myosin binding protein C2)
- MYF6 (myogenic factor 6)
- MYL11 (myosin light chain 11)
- MYO18A (myosin XVIIIA)
- MYO9B (myosin IXB)
- NOP53 (NOP53 ribosome biogenesis factor)
- NPEPL1 (aminopeptidase like 1)
- NR1H2 (nuclear receptor subfamily 1 group H member 2)
- PBXIP1 (PBX homeobox interacting protein 1)
- PHF1 (PHD finger protein 1)
- PLCB2 (phospholipase C beta 2)
- PLEKHM2 (pleckstrin homology and RUN domain containing M2)
- PNPLA6 (patatin like domain 6, lysophospholipase)
- PPP6R2 (protein phosphatase 6 regulatory subunit 2)
- PYGM (glycogen phosphorylase, muscle associated)
- RAPGEF1 (Rap guanine nucleotide exchange factor 1)
- RAPSN (receptor associated protein of the synapse)
- RASA4 (RAS p21 protein activator 4)
- RASA4B (RAS p21 protein activator 4B)
- RASGRP2 (RAS guanyl releasing protein 2)
- RBM38 (RNA binding motif protein 38)
- RNF166 (ring finger protein 166)
- RNF31 (ring finger protein 31)
- RNPEPL1 (arginyl aminopeptidase like 1)
- RYR1 (ryanodine receptor 1)
- SAP25 (Sin3A associated protein 25)
- SEMA4D (semaphorin 4D)
- SH2B2 (SH2B adaptor protein 2)
- SH2D3C (SH2 domain containing 3C)
- SIPA1 (signal-induced proliferation-associated 1)
- SMTNL1 (smoothelin like 1)
- SNAI3 (snail family transcriptional repressor 3)
- SPSB3 (splA/ryanodine receptor domain and SOCS box containing 3)
- STAC3 (SH3 and cysteine rich domain 3)
- STARD3 (StAR related lipid transfer domain containing 3)
- STK40 (serine/threonine kinase 40)
- SUN2 (Sad1 and UNC84 domain containing 2)
- TAFAZZIN (tafazzin, phospholipid-lysophospholipid transacylase)
- TBC1D17 (TBC1 domain family member 17)
- TBC1D22A (TBC1 domain family member 22A)
- TCAP (titin-cap)
- TFEB (transcription factor EB)
- TNIP1 (TNFAIP3 interacting protein 1)
- TNK2 (tyrosine kinase non receptor 2)
- TNNI2 (troponin I2, fast skeletal type)
- TNNT3 (troponin T3, fast skeletal type)
- TOM1 (target of myb1 membrane trafficking protein)
- TSC22D4 (TSC22 domain family member 4)
- TUBGCP6 (tubulin gamma complex component 6)
- TWF2 (twinfilin actin binding protein 2)
- USF2 (upstream transcription factor 2, c-fos interacting)
- WDTC1 (WD and tetratricopeptide repeats 1)
- YJU2B (YJU2 splicing factor homolog B)
- YPEL3 (yippee like 3)
- ZBTB17 (zinc finger and BTB domain containing 17)
- ZNF335 (zinc finger protein 335)

Set: Autosomal dominant centronuclear myopathy ORPHA:169189
